Gene set: GOBP_REGULATION_OF_CILIUM_BEAT_FREQUENCY_INVOLVED_IN_CILIARY_MOTILITY
Species: Homo sapiens
Database: MSigDB 2026.2.Hs, GO biological process
Description: regulation of cilium beat frequency involved in ciliary motility
Exact source: GO:0060296

Members (8):
GAS2L2, CFAP20, MKKS, TTLL6, CATSPER1, BBS4, BBS2, BBS1
